Exc L5-6 FEZF2 FILIP1L, allen brain
Homo sapiens, Human Reference Atlas ASCT+B tables

Located in: Primary motor cortex
Organ: allen brain
References: Bakken, Trygve E et al. 2021. “Comparative Cellular Analysis of Motor Cortex in Human, Marmoset and Mouse.” Nature 598 (7879): 111–19. https://doi.org/10.1038/s41586-021-03465-8.; https://doi.org/10.1038/s41586-021-03465-8

Gene markers (4):
LOC100128497, MCTP2, SEC16B, SULF1
